# decreased bone mineral density of humerus

Organism: Mus musculus
Source: Mouse Genome Informatics, Mammalian Phenotype annotations of single-gene genotypes

reduction in the quantitative measurement value of mineral content of bone in the upper bone of the forelimb

Genes whose perturbation gives this phenotype (2):
- Pax8 (paired box 8): Pax8<tm1Pgr>/Pax8<tm1Pgr> PMID:17932107
- Phospho1 (phosphatase, orphan 1): Phospho1<m1Jlm>/Phospho1<m1Jlm> PMID:20684022

Identifier: MP:0021184
Synonyms: decreased humerus bone mineral density; reduced BMD of humerus
Parent terms: is a decreased bone mineral density; is a abnormal humerus morphology
